Organism: Homo sapiens
Source: ChEA3 tissue library, muscle
Content: genes co-expressed with the factor in samples of this tissue

Co-expressed genes (300):
NHLRC2, ZNF780B, MTR, BRWD1, MYO9A, NKTR, ZNF248, MLH3, BLTP1, ZBTB37, DOP1A, VPS13C, CARF, USP34, TARBP1, NR2C2, PHC3, MDM4, RALGAPA1, DMXL1, CHD9, ANKRD36, LNPEP, ZNF594, GPATCH2L,
UBN2, PPP1R9A, BIRC6, ATAD2B, TTBK2, CRYBG3, SENP6, C2CD5, LRIG2, ASH1L, KANSL1L, PHIP, SPG11, CPLANE1, ELF2, UBR5, N4BP2L2, MKLN1, BAZ2B, AKAP9, SMAD4, TUT4, ARFGEF1, LONP2, CEP95,
KMT2C, ATG2B, ZDHHC21, BRD10, ELK4, MGA, ZNF292, PIAS2, PCF11, ZNF236, HECTD4, NAA25, ANKRD36C, DMTF1, RAB11FIP1P1, HIPK3, DENND4C, RP11-274B21.1, DYRK1A, CEP350, ALMS1, SETD2, OGT, BPTF, CACUL1,
PEX1, NCOA2, ZNF548, LRP6, ICE2, CEP192, SNX13, WDR7, TRIM52, RICTOR, HOOK3, HELZ, NFIB, RNF19A, AGO3, SYNE1, LRRC37A2, PPP6R3, MARCHF6, INO80D, CCDC66, MED13, ZBTB20, ZNF510, ANKRD36B,
TAF1, VPS13A, YTHDC2, STARD9, VPS13D, UBR1, ZNF141, MORC3, GAPVD1, ZNF33A, PIKFYVE, LIFR, DNHD1, SPAG9, NBEA, MDN1, PCM1, NFIA, LRBA, RP11-1023L17.1, ZNF652, KRIT1, RNPC3, CLASP1, MON2,
KANSL1, DMD, XRN1, TOGARAM1, BCLAF3, ZNF417, HERC2P9, RTTN, DICER1, TET2, RIF1, HMBOX1, ANKRD12, ANKRD17, BRAF, SNX27, TTC21B, ZC3H11A, SCAF8, ZFX, RBM5, NAA16, MAP3K2, LCOR, MBD5,
VPS8, SMG1P5, CHD6, VPS54, NSD1, GIGYF2, NAIP, NEK4, ZNF234, ZNF587, APC, DIP2A, FAM135A, ZNF577, CENPC, ZNF782, TNRC6B, ZNF507, ZNF264, RC3H1, ARHGEF12, CELF1, SLC60A2, RANBP2, BMPR1A,
ZNF407, CEP85L, ATM, ZNF283, MED13L, ZNF606, USP47, ZBED6, PHF3, MYCBP2, ANKAR, DDX6, RBSN, SCAI, ATF7IP, HCFC2, ERBIN, ZDHHC17, ZDBF2, XIAP, PNISR, ZNF460, NHLRC3, FNIP1, TCP11L2,
DPY19L1P1, HECTD1, ZNF644, RP11-33B1.1, AMY2B, ANGEL2, DENND11, BDP1, ZNF789, MYSM1, FBXW7, RAPGEF6, ZNF573, WDFY3, HERC1, UBE3A, CDKAL1, SENP7, TSC1, RP11-213G2.3, ERCC6L2, ZC3H6, ICA1L, MLLT10, ZNF638,
CROCCP3, PARD3, CLK4, CHD2, DST, ZNF808, ICE1, TULP4, ZNF44, ATXN7, ARHGAP10, RNF169, HEATR5B, ZNF529, ARHGAP5, ROCK2, GARNL3, LRCH3, USP9X, SHPRH, TDRD3, PTBP2, ZNF280D, ZNF546, TNRC6A,
ARIH1, ZNF148, SMG1P1, ZNF451, CLOCK, UBR2, ATRX, KDM4C, CDK13, REV1, CNOT6L, NBEAL1, ANK2, POLK, MAP3K4, INTS2, KLHL24, CLASP2, TAS2R30, USP24, ENOSF1, VPS13B, ANKRD26, ANKHD1, WDR33,
CH17-472G23.4, PCCA, APLF, PCDHGA8, EFCAB13, SETX, RBM12B, BMP2KL, PURA, TCF4, ABCC9, NF1, TRPM7, NCOR1, WDR27, HYCC2, SCAF11, RFX3, EMSY, SCAPER, UTRN, PCDHGB8P, USF3, LATS1, VCPIP1

Transcription factor: ZNF514 (zinc finger protein 514)
